# aldehyde oxidase activity

Organism: Xenopus laevis
Source: Gene Ontology annotations
Aspect: molecular function
Evidence codes: IEA electronic annotation

Catalysis of the reaction: an aldehyde + O2 + H2O = a carboxylate + H2O2 + H+.

Genes annotated directly (2):
- aox3.L (aldehyde oxidase 3 L homeolog): enables, IEA
- aox1.S (aldehyde oxidase 1 S homeolog): enables, IEA

Identifier: GO:0004031
Parent terms: is a oxidoreductase activity, acting on the aldehyde or oxo group of donors, oxygen as acceptor
